# autophagy

Organism: Candida parapsilosis CDC317
Source: Gene Ontology annotations
Aspect: biological process
Evidence codes: IEA electronic annotation

The cellular catabolic process in which cells digest cellular materials, such as organelles and other macromolecular constituents, or non-self materials such as intracellular pathogens. Autophagy serves to provide essential nutrients under conditions of cellular stress; or can remodel intracellular structures during cell differentiation.

Genes annotated directly: acts upstream of or within, IEA (7):
- CPAR2_703940 (proteinase B)
- CPAR2_102920 (uncharacterized protein)
- CPAR2_106190 (uncharacterized protein)
- ATG9 (autophagy protein)
- CPAR2_302550 (uncharacterized protein)
- CPAR2_106050 (protein kinase regulatory subunit)
- CPAR2_207470 (uncharacterized protein)

Further genes annotated to more specific terms (9):
ATG1 ATG15 AUT7 CPAR2_109910 CPAR2_202960 CPAR2_500310 CPAR2_500450 CPAR2_802300 SNX4

Identifier: GO:0006914
Parent terms: is a catabolic process; is a process utilizing autophagic mechanism
Child terms with annotated genes: autophagy of mitochondrion (3); macroautophagy (12)
